Organism: Homo sapiens
Source: Harmonizome dataset NURSA Protein-Protein Interactions
Set type: interacting protein
Association: protein-protein associations by co-occurrence of proteins in complexes recovered using IP-MS
Measurement: protein complex by immuno-precipitation followed by mass spectrometry

Genes (1):
NR2C1

Gene list: NR2C2
nuclear receptor subfamily 2, group C, member 2. This gene encodes a protein that belongs to the nuclear hormone receptor family. Members of this family act as ligand-activated transcription factors and function in many biological processes such as development, cellular differentiation and homeostasis. The activated receptor/ligand complex is translocated to the nucleus where it binds to hormone response elements of target genes. The protein encoded by this gene plays a role in protecting cells from oxidative stress and damage induced by ionizing radiation. The lack of a similar gene in mouse results in growth retardation, severe spinal curvature, subfertility, premature aging, and prostatic intraepithelial neoplasia (PIN) development. Alternative splicing results in multiple transcript variants encoding different isoforms. [provided by RefSeq, Apr 2014] (NCBI Entrez Gene Database, 7182)
Link: http://www.ncbi.nlm.nih.gov/gene/7182
